Phenotype: head (part 5 of 5)
Species: Danio rerio
Database: ZFIN single-gene phenotypes, by affected structure or process
Description: Organism subdivision which is the part of the body which consists of the cranial and pharyngeal regions.
Identifier: ZFA:0001114
Parent terms: is a organism subdivision
Child terms with annotated genes: eye (2083); naris (2); oral region (453); barbel (6); cranium (955); cranial vasculature (214); pharyngeal arch (886); maxillary barbel (1); snout (3); cranial motor neuron (14); facial lymphatic network (8); cephalic mesoderm (1)
Aspect: zebrafish anatomy
Further genes annotated only to more specific terms: 1754

Genes whose perturbation gives this phenotype, continued:
- tcf12: (decreased amount) zf103Tg/+ + MO2-tcf12 ZDB-PUB-200706-3; (decreased amount) zf103Tg/+ + CRISPR1-tcf12 ZDB-PUB-200706-3
- tcf7l1a: (malformed) WT + MO1-tcf7l1a ZDB-PUB-090422-15; (anterior region truncated) WT + MO1-tcf7l1a ZDB-PUB-111129-1; (morphology) tcf7l1a<m881/m881> ZDB-PUB-110628-8; 1 more
- tcp1: (decreased size) tcp1<hi491Tg/hi491Tg> ZDB-PUB-040708-1; (necrotic) tcp1<hi491Tg/hi491Tg> ZDB-PUB-040708-1
- tdgf1: (decreased size) WT + CRISPR2-tdgf1 ZDB-PUB-180913-27; (decreased size) TU + CRISPR4-tdgf1 + CRISPR5-tdgf1 ZDB-PUB-220924-36; (decreased size) tdgf1<tz257/tz257> ZDB-PUB-970210-12; 9 more
- tdp2b: (decreased size) WT + MO1-tdp2b + MO2-tdp2b ZDB-PUB-071129-9
- tek: (common cardinal vein decreased distribution) s843Tg/+ + MO1-tek ZDB-PUB-201002-55; (central artery decreased distribution) s843Tg/+ + MO1-tek ZDB-PUB-201002-55; (central artery decreased distribution) s843Tg/+ + MO2-tek ZDB-PUB-201002-55; 9 more
- telo2: (malformed) telo2<kh41/kh41> ZDB-PUB-210815-5
- terf2: (decreased size) WT + MO1-terfa ZDB-PUB-080826-21; (decreased size) terfa<hi1182Tg/hi1182Tg> ZDB-PUB-040708-1; (decreased size) terfa<hi1182Tg/hi1182Tg> ZDB-PUB-080826-21; 1 more
- tert: (apoptotic) WT + MO1-tert ZDB-PUB-081022-9; (decreased size) tert<sa6541/sa6541> ZDB-PUB-180324-8
- tfam: (decreased amount) tfam<nu201/nu201> ZDB-PUB-211015-18; (mitochondrial chromosome decreased amount) tfam<nu201/nu201> ZDB-PUB-211015-18
- tfap2a: (melanocyte low saturation) tfap2a<ts213/ts213> ZDB-PUB-220518-5; (melanocyte decreased amount) tfap2a<ts213/ts213> ZDB-PUB-220518-5
- tfap2e: (decreased size) AB/TL + MO3-tfap2e ZDB-PUB-250109-32; (decreased size) AB/TL + MO2-tfap2e ZDB-PUB-250109-32
- tfec: (iridophore absent) tfec<vc60/vc60> ZDB-PUB-210114-18
- tfpi2: (decreased size) WT + MO2-tfpi2 ZDB-PUB-141217-21; (decreased size) WT + MO1-tfpi2 ZDB-PUB-141217-21
- tgfb3: (decreased size) SING + MO3-tgfb3 ZDB-PUB-100427-5; (decreased size) SING + MO1-tgfb3 ZDB-PUB-100427-5; (decreased size) SING + MO2-tgfb3 ZDB-PUB-100427-5; 1 more
- tgfbr3: (decreased width) tgfbr3<una202/una202>; y1Tg ZDB-PUB-210707-9; (decreased length) tgfbr3<una202/una202>; y1Tg ZDB-PUB-210707-9
- th: (dopamine decreased amount) WT + MO4-th + MO5-th ZDB-PUB-160820-6; (noradrenaline decreased amount) WT + MO4-th + MO5-th ZDB-PUB-160820-6; ((R)-adrenaline decreased amount) WT + MO4-th + MO5-th ZDB-PUB-160820-6; 1 more
- th2: (histamine increased amount) WT + MO4-th2 + MO5-th2 ZDB-PUB-160820-6; (dopamine decreased amount) WT + MO4-th2 + MO5-th2 ZDB-PUB-160820-6; (decreased amount) WT + MO4-th2 + MO5-th2 ZDB-PUB-160820-6
- thnsl2: (decreased size) WT + MO1-thnsl2 ZDB-PUB-151109-1
- thoc2: (decreased size) thoc2<hi3237Tg/hi3237Tg> ZDB-PUB-040708-1
- thraa: (decreased size) AB + MO4-thraa ZDB-PUB-160124-1
- ticrr: (decreased size) ticrr<hi1573Tg/hi1573Tg> ZDB-PUB-040708-1; (necrotic) ticrr<hi1573Tg/hi1573Tg> ZDB-PUB-040708-1
- timm23a: (decreased size) timm23a<hi887Tg/hi887Tg> ZDB-PUB-040708-1
- tlcd3ba: (increased height) tlcd3ba<wi720/wi720> ZDB-PUB-170922-5; (increased length) tlcd3ba<wi720/wi720> ZDB-PUB-170922-5; (increased size) tlcd3ba<wi720/wi720> ZDB-PUB-170922-5
- tm4sf5 (transmembrane 4 L six family member 5): (decreased distribution) WT + MO1-tm4sf5 ZDB-PUB-140605-1; (decreased size) WT + MO2-tm4sf5 ZDB-PUB-140605-1; (decreased size) WT + MO1-tm4sf5 ZDB-PUB-140605-1
- tmem216: (decreased amount) tmem216<zf3395/zf3395> (AB/TU) ZDB-PUB-200721-5
- tmem67: (hydrocephalic) WT + MO2-tmem67 ZDB-PUB-130222-10; (lacks parts or has fewer parts of type otic placode) WT + MO1-tmem67 ZDB-PUB-111130-10; (hydrocephalic) WT + MO3-tmem67 ZDB-PUB-130222-10
- tnfaip1: (decreased amount) tnfaip1<zf4096/zf4096> (TU) ZDB-PUB-230528-44
- tnfaip3: (malformed) AB + MO1-tnfaip3 ZDB-PUB-100105-30
- toe1: (decreased size) AB/TU + MO2-toe1 ZDB-PUB-170117-3; (morphology) AB/TU + MO1-toe1 ZDB-PUB-170117-3; (decreased size) AB/TU + MO1-toe1 ZDB-PUB-170117-3; 1 more
- top2a: (malformed) top2a<ucd3/ucd3> (AB) ZDB-PUB-111129-29
- tp63: (necrotic) tp63<hg118/hg118> (NHGRI-1) ZDB-PUB-230420-55; (swollen) tp63<hg119/hg119> (NHGRI-1) ZDB-PUB-230420-55; (swollen) tp63<hg118/hg118> (NHGRI-1) ZDB-PUB-230420-55; 3 more
- tp73: (morphology) WT + MO1-tp73 + MO2-tp73 ZDB-PUB-080422-7
- tpcn2: (decreased pigmentation) tpcn2<dhkz1a/dhkz1a> (AB/TU) ZDB-PUB-170410-9
- tpp1: (hypotrophic) tpp1<sa11/sa11> ZDB-PUB-130423-4
- tprkb: (decreased diameter) tprkb<cl601/cl601> ZDB-PUB-170815-7; (decreased size) tprkb<cl603/cl603> ZDB-PUB-180119-6
- traf4a: (bilateral symmetry) zf460Tg + MO1-traf4a ZDB-PUB-180703-2; (bilateral symmetry) zf460Tg + MO2-traf4a ZDB-PUB-180703-2; (bilateral symmetry) traf4a<ca301/ca301> ZDB-PUB-180703-2; 1 more
- trappc11: (decreased size) trappc11<hi1532bTg> ZDB-PUB-110519-27
- trappc14: (decreased size) trappc14<bgu2/bgu2> ZDB-PUB-190205-7; (decreased size) trappc14<bgu1/bgu1> ZDB-PUB-190205-7; (anterior-posterior axis decreased length) trappc14<bgu2/bgu2> ZDB-PUB-190205-7; 1 more
- trappc6b: (decreased size) WT + MO1-trappc6b ZDB-PUB-170621-9; (decreased size) WT + MO2-trappc6b ZDB-PUB-170621-9
- trim33: (macrophage decreased amount) trim33<t30813/t30813>; i114Tg; ump2Tg ZDB-PUB-170721-7; (macrophage decreased amount) trim33<t30813/t30813> (TU) ZDB-PUB-170721-7; (macrophage decreased amount) trim33<t30813/t30813>; ump2Tg ZDB-PUB-170721-7
- trim33l (tripartite motif containing 33, like): (decreased size) zf544Tg + MO1-trim33l ZDB-PUB-200930-1
- trnt1: (decreased size) trnt1<hi343Tg/hi343Tg> ZDB-PUB-040708-1; (decreased width) trnt1<hi343Tg/hi343Tg> ZDB-PUB-040708-1
- trrap: (decreased size) trrap<uy45/uy45> ZDB-PUB-211224-4; (decreased size) WT + CRISPR4-trrap + CRISPR5-trrap ZDB-PUB-211224-4
- tsc2 (TSC complex subunit 2): (increased amount) tsc2<vu242/vu242> ZDB-PUB-170911-1; (decreased amount) tsc2<vu242/vu242> ZDB-PUB-170911-1
- tshba: (decreased amount) tshba<ihb570/ihb570> (AB) ZDB-PUB-210828-23
- tshz2 (teashirt zinc finger homeobox 2): (anterior side collapsed) WT + MO1-tshz2 ZDB-PUB-130416-20; (anterior side collapsed) WT + MO2-tshz2 ZDB-PUB-130416-20
- tsr2: (pointed) tsr2<hi1116aTg/hi1116aTg> ZDB-PUB-040708-1; (decreased width) tsr2<hi1116aTg/hi1116aTg> ZDB-PUB-040708-1
- ttc27: (decreased width) ttc27<hi1257Tg/hi1257Tg> ZDB-PUB-040708-1; (pointed) ttc27<hi1257Tg/hi1257Tg> ZDB-PUB-040708-1
- ttll6: (hydrocephalic) AB/TU + MO2-ttll6 ZDB-PUB-110131-16
- ttn.2 (titin, tandem duplicate 2): (decreased size) ttn.2<m171/m171> ZDB-PUB-140224-11; (decreased size) ttn.2<sa787/sa787> (TL) ZDB-PUB-120207-1
- tubg1: (decreased size) tubg1<hi3785Tg/hi3785Tg> ZDB-PUB-040708-1
- tubgcp2: (decreased width) AB/TL + MO1-tubgcp2 + MO4-tp53 ZDB-PUB-220911-19; (decreased size) AB/TL + MO2-tubgcp2 + MO4-tp53 ZDB-PUB-220911-19; (decreased size) AB/TL + MO1-tubgcp2 + MO4-tp53 ZDB-PUB-220911-19; 1 more
- tubgcp3: (decreased distribution) tubgcp3<zf3126/zf3126>; knu3Tg ZDB-PUB-190611-5
- tubgcp4: (decreased size) WT + MO1-tubgcp4 ZDB-PUB-150331-15; (decreased size) WT + MO2-tubgcp4 ZDB-PUB-150331-15
- tulp1a: (decreased amount) tulp1a<hzu18/hzu18> ZDB-PUB-221119-1
- tulp1b: (decreased amount) tulp1b<hzu19/hzu19> ZDB-PUB-221119-1
- tun: (curved dorsal) tun<m357/m357> (AB) ZDB-PUB-970210-14
- twist2: (decreased size) zf13Tg + MO2-twist2 ZDB-PUB-200423-7
- txnl4a: (cell death increased occurrence) txnl4a<zd1006/zd1006> (AB) ZDB-PUB-180209-5
- tyms: (decreased size) tyms<hi3510Tg/hi3510Tg> ZDB-PUB-040708-1; (decreased size) tyms<hi3510Tg/hi3510Tg> ZDB-PUB-141009-4
- u2af1: (decreased size) u2af1<hi199Tg/hi199Tg> ZDB-PUB-040708-1
- uba2: (decreased size) uba2<nni101/nni101> (AB/TL) ZDB-PUB-210528-4; (edematous) uba2<nni101/nni101> (AB/TL) ZDB-PUB-210528-4
- ubiad1: (hemorrhagic) ubiad1<s587a/s587a> ZDB-PUB-130410-15; (apoptotic process increased occurrence) ubiad1<s587a/s587a>; s843Tg ZDB-PUB-130410-15
- uchl5: (malformed) AB + MO1-uchl5 ZDB-PUB-100105-30
- ucmab: (malformed) KOLN + MO2-ucmab ZDB-PUB-110816-20; (decreased size) KOLN + MO2-ucmab ZDB-PUB-110816-20; (malformed) KOLN + MO1-ucmab ZDB-PUB-110816-20; 1 more
- ufd1l: (shape) ufd1l<hi3471Tg/hi3471Tg> ZDB-PUB-040708-1; (decreased size) ufd1l<hi3471Tg/hi3471Tg> ZDB-PUB-040708-1
- ugdh: (decreased length) ugdh<m151/m151> (AB) ZDB-PUB-970210-31
- uhrf1: (neutrophil increased amount) uhrf1<hi272Tg/hi272Tg>; nz50Tg ZDB-PUB-170713-9; (macrophage increased amount) uhrf1<hi272Tg/hi272Tg>; gl23Tg ZDB-PUB-170713-9; (morphology) uhrf1<hi272Tg>; gz15aTg ZDB-PUB-150108-8; 7 more
- unc45b: (decreased size) unc45b<sb60/sb60> ZDB-PUB-140224-11
- unm_au19: (decreased size) unm_au19<au19/au19> ZDB-PUB-121130-16
- unm_au20: (decreased size) unm_au20<au20/au20> ZDB-PUB-121130-16
- unm_au22: (decreased size) unm_au22<au22/au22> ZDB-PUB-121130-16
- unm_b1035: (decreased size) unm_b1035<b1035/b1035> ZDB-PUB-061227-7
- unm_b1074: (increased size) unm_b1074<b1074/b1074> ZDB-PUB-061227-7
- unm_b896: (decreased size) unm_b896<b896/b896> ZDB-PUB-061227-7
- unm_b984: (decreased size) unm_b984<b984/b984> ZDB-PUB-061227-7
- unm_t30175: (spatial pattern) unm_t30175<t30175> (TU) ZDB-PUB-060606-1
- unm_t30177: (spatial pattern) unm_t30177<t30177> (TU) ZDB-PUB-060606-1
- unm_t30178: (spatial pattern) unm_t30178<t30178> (TU) ZDB-PUB-060606-1
- unm_t30191: (spatial pattern) unm_t30191<t30191> (TU) ZDB-PUB-060606-1
- unm_t30193: (spatial pattern) unm_t30193<t30193> (TU) ZDB-PUB-060606-1
- unm_t30249: (spatial pattern) unm_t30249<t30249> (TU) ZDB-PUB-060606-1
- unm_t30250: (spatial pattern) unm_t30250<t30250> (TU) ZDB-PUB-060606-1
- unm_t30251: (spatial pattern) unm_t30251<t30251> (TU) ZDB-PUB-060606-1
- unm_t30252: (spatial pattern) unm_t30252<t30252> (TU) ZDB-PUB-060606-1
- unm_t30279: (spatial pattern) unm_t30279<t30279> (TU) ZDB-PUB-060606-1
- unm_t30281: (spatial pattern) unm_t30281<t30281> (TU) ZDB-PUB-060606-1
- unm_t30282: (spatial pattern) unm_t30282<t30282> (TU) ZDB-PUB-060606-1
- unm_t30283: (spatial pattern) unm_t30283<t30283> (TU) ZDB-PUB-060606-1
- unm_t30310: (spatial pattern) unm_t30310<t30310> (TU) ZDB-PUB-060606-1
- unm_t30319: (spatial pattern) unm_t30319<t30319> (TU) ZDB-PUB-060606-1
- unm_t30321: (spatial pattern) unm_t30321<t30321> (TU) ZDB-PUB-060606-1
- unm_t30322: (spatial pattern) unm_t30322<t30322> (TU) ZDB-PUB-060606-1
- unm_t30323: (spatial pattern) unm_t30323<t30323> (TU) ZDB-PUB-060606-1
- unm_t30324: (spatial pattern) unm_t30324<t30324> (TU) ZDB-PUB-060606-1
- unm_t30325: (spatial pattern) unm_t30325<t30325> (TU) ZDB-PUB-060606-1
- unm_t30340: (spatial pattern) unm_t30340<t30340> (TU) ZDB-PUB-060606-1
- unm_t30341: (spatial pattern) unm_t30341<t30341> (TU) ZDB-PUB-060606-1
- unm_t30342: (spatial pattern) unm_t30342<t30342> (TU) ZDB-PUB-060606-1
- unm_t30384: (spatial pattern) unm_t30384<t30384> (TU) ZDB-PUB-060606-1
- unm_t30385: (spatial pattern) unm_t30385<t30385> (TU) ZDB-PUB-060606-1
- unm_t30424: (spatial pattern) unm_t30424<t30424> (TU) ZDB-PUB-060606-1
- unm_t30425: (spatial pattern) unm_t30425<t30425> (TU) ZDB-PUB-060606-1
- unm_t30477: (spatial pattern) unm_t30477<t30477> (TU) ZDB-PUB-060606-1
- unm_t30478: (spatial pattern) unm_t30478<t30478> (TU) ZDB-PUB-060606-1
- unm_t30479: (spatial pattern) unm_t30479<t30479> (TU) ZDB-PUB-060606-1
- unm_t30480: (spatial pattern) unm_t30480<t30480> (TU) ZDB-PUB-060606-1
- unm_t30481: (spatial pattern) unm_t30481<t30481> (TU) ZDB-PUB-060606-1
- unm_t30519: (spatial pattern) unm_t30519<t30519> (TU) ZDB-PUB-060606-1
- unm_t30520: (spatial pattern) unm_t30520<t30520> (TU) ZDB-PUB-060606-1
- unm_t30521: (spatial pattern) unm_t30521<t30521> (TU) ZDB-PUB-060606-1
- unm_t30522: (spatial pattern) unm_t30522<t30522> (TU) ZDB-PUB-060606-1
- unm_t30523: (spatial pattern) unm_t30523<t30523> (TU) ZDB-PUB-060606-1
- unm_t30576: (spatial pattern) unm_t30576<t30576> (TU) ZDB-PUB-060606-1
- unm_t30577: (spatial pattern) unm_t30577<t30577> (TU) ZDB-PUB-060606-1
- unm_t30578: (spatial pattern) unm_t30578<t30578> (TU) ZDB-PUB-060606-1
- unm_t30636: (decreased length) unm_t30636<t30636> (TU) ZDB-PUB-060606-1
- unm_t30646: (spatial pattern) unm_t30646<t30646> (TU) ZDB-PUB-060606-1
- unm_t30647: (spatial pattern) unm_t30647<t30647> (TU) ZDB-PUB-060606-1
- unm_t30698: (spatial pattern) unm_t30698<t30698> (TU) ZDB-PUB-060606-1
- unm_t30699: (spatial pattern) unm_t30699<t30699> (TU) ZDB-PUB-060606-1
- unm_t30700: (spatial pattern) unm_t30700<t30700> (TU) ZDB-PUB-060606-1
- unm_t30717: (spatial pattern) unm_t30717<t30717> (TU) ZDB-PUB-060606-1
- unm_t30718: (absent) unm_t30718<t30718> (TU) ZDB-PUB-060606-1
- unm_t30719: (spatial pattern) unm_t30719<t30719> (TU) ZDB-PUB-060606-1
- unm_t30792: (spatial pattern) unm_t30792<t30792> (TU) ZDB-PUB-060606-1
- unm_t30805: (spatial pattern) unm_t30805<t30805> (TU) ZDB-PUB-060606-1
- unm_t30806: (spatial pattern) unm_t30806<t30806> (TU) ZDB-PUB-060606-1
- unm_t30871: (spatial pattern) unm_t30871<t30871> (TU) ZDB-PUB-060606-1
- unm_t30934: (spatial pattern) unm_t30934<t30934> (TU) ZDB-PUB-060606-1
- unm_t30935: (spatial pattern) unm_t30935<t30935> (TU) ZDB-PUB-060606-1
- unm_t30939: (spatial pattern) unm_t30939<t30939> (TU) ZDB-PUB-060606-1
- unm_t30987: (spatial pattern) unm_t30987<t30987> (TU) ZDB-PUB-060606-1
- unm_t31065: (spatial pattern) unm_t31065<t31065> (TU) ZDB-PUB-060606-1
- unm_t31066: (spatial pattern) unm_t31066<t31066> (TU) ZDB-PUB-060606-1
- unm_t31068: (spatial pattern) unm_t31068<t31068> (TU) ZDB-PUB-060606-1
- unm_t31110: (spatial pattern) unm_t31110<t31110> (TU) ZDB-PUB-060606-1
- unm_t31111: (spatial pattern) unm_t31111<t31111> (TU) ZDB-PUB-060606-1
- unm_t31112: (spatial pattern) unm_t31112<t31112> (TU) ZDB-PUB-060606-1
- unm_t31113: (spatial pattern) unm_t31113<t31113> (TU) ZDB-PUB-060606-1
- unm_t31114: (spatial pattern) unm_t31114<t31114> (TU) ZDB-PUB-060606-1
- unm_t31152: (spatial pattern) unm_t31152<t31152> (TU) ZDB-PUB-060606-1
- unm_t31153: (spatial pattern) unm_t31153<t31153> (TU) ZDB-PUB-060606-1
- unm_t31155: (spatial pattern) unm_t31155<t31155> (TU) ZDB-PUB-060606-1
- unm_ta53b: (decreased size) unm_ta53b<ta53b/ta53b> ZDB-PUB-970210-19
- unm_tc11a: (decreased size) unm_tc11a<tc11a/tc11a> ZDB-PUB-970210-19
- unm_tc233b: (decreased size) unm_tc233b<tc233b/tc233b> ZDB-PUB-970210-19
- unm_tc234e: (decreased size) unm_tc234e<tc234e/tc234e> ZDB-PUB-970210-19
- unm_tc294a: (flat) unm_tc294a<tc294a/tc294a> ZDB-PUB-970210-19
- unm_tc31: (decreased size) unm_tc31<tc31/tc31> ZDB-PUB-970210-19
- unm_tc4: (decreased length) unm_tc4<tc4/tc4> ZDB-PUB-970210-30
- unm_td207: (decreased length) unm_td207<td207/td207> ZDB-PUB-970210-30
- unm_te322: (flat) unm_te322<te322/te322> ZDB-PUB-970210-19
- unm_te356b: (decreased size) unm_te356b<te356b/te356b> ZDB-PUB-970210-19
- unm_tft11: (decreased size) unm_tft11<tft11/tft11> (AB) ZDB-PUB-110119-23
- unm_tft12: (decreased size) unm_tft12<tft12/tft12> (AB) ZDB-PUB-110119-23
- unm_tft131: (decreased size) unm_tft131<tft131/tft131> (AB) ZDB-PUB-110119-23
- unm_tft30: (decreased size) unm_tft30<tft30/tft30> (AB) ZDB-PUB-110119-23
- unm_tft48: (decreased size) unm_tft48<tft48/tft48> (AB) ZDB-PUB-110119-23
- unm_tft7: (decreased size) unm_tft7<tft7/tft7> (AB) ZDB-PUB-110119-23
- unm_tft75: (decreased size) unm_tft75<tft75/tft75> (AB) ZDB-PUB-110119-23
- unm_tft8: (decreased size) unm_tft8<tft8/tft8> (AB) ZDB-PUB-110119-23
- unm_tft85: (decreased size) unm_tft85<tft85/tft85> (AB) ZDB-PUB-110119-23
- unm_tg279: (flat) unm_tg279<tg279/tg279> ZDB-PUB-970210-19
- unm_th05d: (decreased length) unm_th05d<th05d/th05d> ZDB-PUB-970210-30
- unm_tj20a: (decreased size) unm_tj20a<tj20a/tj20a> ZDB-PUB-970210-19
- unm_tj20c: (decreased size) unm_tj20c<tj20c/tj20c> ZDB-PUB-970210-19
- unm_tj229g: (flat) unm_tj229g<tj229g/tj229g> ZDB-PUB-970210-19
- unm_tl17e: (deformed) unm_tl17e<tl17e/tl17e> ZDB-PUB-970210-19
- unm_tl205: (decreased length) unm_tl205<tl205/tl205> ZDB-PUB-970210-30
- unm_tl43f: (decreased size) unm_tl43f<tl43f/tl43f> ZDB-PUB-970210-19
- unm_tm79c: (decreased size) unm_tm79c<tm79c/tm79c> ZDB-PUB-970210-19
- unm_tm81: (decreased size) unm_tm81<tm81/tm81> ZDB-PUB-970210-19
- unm_to119e: (decreased length) unm_to119e<to119e/to119e> ZDB-PUB-970210-30
- unm_to15d: (decreased size) unm_to15d<to15d/to15d> ZDB-PUB-970210-19
- unm_to259b: (decreased length) unm_to259b<to259b/to259b> ZDB-PUB-970210-30
- unm_tp230: (flat) unm_tp230<tp230/tp230> ZDB-PUB-970210-19
- unm_tq235b: (flat) unm_tq235b<tq235b/tq235b> ZDB-PUB-970210-19
- unm_ts276f: (deformed) unm_ts276f<ts276f/ts276f> ZDB-PUB-970210-19
- unm_ts40: (decreased size) unm_ts40<ts40/ts40> ZDB-PUB-970210-19
- unm_tt227d: (decreased size) unm_tt227d<tt227d/tt227d> ZDB-PUB-970210-19
- unm_tu13: (decreased size) unm_tu13<tu13/tu13> ZDB-PUB-970210-19
- unm_tu259: (decreased length) unm_tu259<tu259/tu259> ZDB-PUB-970210-30
- unm_tw17a: (decreased size) unm_tw17a<tw17a/tw17a> ZDB-PUB-970210-19
- unm_tw202: (deformed) unm_tw202<tw202/tw202> ZDB-PUB-970210-19
- unm_tw3a: (decreased size) unm_tw3a<tw3a/tw3a> ZDB-PUB-970210-19
- unm_tx224: (decreased length) unm_tx224<tx224/tx224> ZDB-PUB-970210-30
- unm_tx239: (decreased length) unm_tx239<tx239/tx239> ZDB-PUB-970210-30
- unm_ty103a: (flat) unm_ty103a<ty103a/ty103a> ZDB-PUB-970210-19
- unm_ty17e: (deformed) unm_ty17e<ty17e/ty17e> ZDB-PUB-970210-19
- unm_ty19a: (decreased size) unm_ty19a<ty19a/ty19a> ZDB-PUB-970210-19
- unm_ty85a: (deformed) unm_ty85a<ty85a/ty85a> ZDB-PUB-970210-19
- unm_ws01962tg: (decreased size) unm_ws01962tg<ws01962Tg/ws01962Tg> ZDB-PUB-150404-2
- unm_zf628: (decreased size) unm_zf628<zf628/zf628>; sj2Tg ZDB-PUB-141127-2
- unm_zf629: (decreased size) unm_zf629<zf629/zf629>; sj2Tg ZDB-PUB-141127-2
- unm_zf630: (decreased size) unm_zf630<zf630/zf630>; sj2Tg ZDB-PUB-141127-2
- unm_zf631: (decreased size) unm_zf631<zf631/zf631>; sj2Tg ZDB-PUB-141127-2
- unm_zf632: (decreased size) unm_zf632<zf632/zf632>; sj2Tg ZDB-PUB-141127-2
- unm_zf634: (decreased size) unm_zf634<zf634/zf634>; sj2Tg ZDB-PUB-141127-2
- unm_zf635: (circular) unm_zf635<zf635/zf635>; sj2Tg ZDB-PUB-141127-2
- unm_zf636: (circular) unm_zf636<zf636/zf636>; sj2Tg ZDB-PUB-141127-2
- uox: (decreased amount) uox<nz56/nz56> ZDB-PUB-221224-15
- upk3b: (morphology) WT + MO1-upk3b ZDB-PUB-120807-17
- usb1: (decreased size) AB + MO3-usb1 ZDB-PUB-151103-3; (decreased size) AB + MO4-usb1 ZDB-PUB-151103-3; (decreased size) AB + MO3-usb1 + MO4-usb1 ZDB-PUB-151103-3
- usp15: (decreased size) AB + MO1-usp15 ZDB-PUB-100105-30; (malformed) AB + MO1-usp15 ZDB-PUB-100105-30
- usp16l: (necrotic) AB + MO1-usp16l ZDB-PUB-100105-30
- usp18: (decreased size) WT + MO1-usp18 ZDB-PUB-100105-30
- usp19 (ubiquitin specific peptidase 19): (decreased size) WT + MO1-usp19 ZDB-PUB-100105-30
- usp20: (decreased size) WT + MO1-usp20 ZDB-PUB-100105-30
- usp21: (decreased size) WT + MO1-usp21 ZDB-PUB-100105-30; (immature) WT + MO1-usp21 ZDB-PUB-100105-30
- usp25 (ubiquitin specific peptidase 25): (malformed) WT + MO1-usp25 ZDB-PUB-100105-30
- usp28: (damaged) AB + MO1-usp28 ZDB-PUB-100105-30
- usp3: (decreased size) AB + MO2-usp3 ZDB-PUB-100105-30
- usp33: (decreased size) WT + MO1-usp33 ZDB-PUB-100105-30
- usp39: (decreased size) AB + MO1-usp39 ZDB-PUB-100105-30
- usp4: (decreased size) AB + MO1-usp4 ZDB-PUB-100105-30
- usp43a: (decreased size) AB + MO1-usp43a ZDB-PUB-100105-30
- usp44: (immature) AB + MO1-usp44 ZDB-PUB-100105-30
- usp45: (decreased size) AB + MO1-usp45 ZDB-PUB-100105-30
- usp48: (decreased size) AB + MO1-usp48 ZDB-PUB-100105-30
- usp5: (malformed) AB + MO1-usp5 ZDB-PUB-100105-30
- usp53a: (decreased size) AB + MO2-usp53a ZDB-PUB-100105-30
- usp7: (decreased size) AB + MO1-usp7 ZDB-PUB-100105-30
- uspl1: (necrotic) uspl1<hi3662Tg/hi3662Tg> ZDB-PUB-040708-1; (nucleolus mislocalised) uspl1<hi3662Tg/hi3662Tg> (AB/TU) ZDB-PUB-120813-10; (flat) uspl1<hi3662Tg/hi3662Tg> ZDB-PUB-040708-1
- utp11: (decreased size) utp11<hi2937Tg/hi2937Tg> ZDB-PUB-040708-1
- utp15: (flat) utp15<hi1370Tg/hi1370Tg> ZDB-PUB-040708-1; (decreased size) utp15<la1908/la1908>; la116Tg ZDB-PUB-111011-36; (decreased size) utp15<hi1370Tg/hi1370Tg> ZDB-PUB-040708-1
- utp25: (decreased size) utp25<hi429Tg/hi429Tg> ZDB-PUB-040708-1
- uts2r3 (urotensin-2 receptor 3): (increased angle to vertebral column) uts2r3<ouc2014/ouc2014> ZDB-PUB-230303-42; (increased amount) uts2r3<ouc2014/ouc2014> ZDB-PUB-230303-42
- uxs1: (decreased size) uxs1<hi954Tg/hi954Tg> ZDB-PUB-040708-1; (circular) uxs1<hi954Tg/hi954Tg> ZDB-PUB-040708-1
- van: (flat) van<ty6d/ty6d> ZDB-PUB-970210-19
- vangl2: (hydrocephalic) WT + MO1-vangl2 ZDB-PUB-130222-10
- vars1: (decreased size) vars1<hi558Tg/hi558Tg> ZDB-PUB-040708-1; (decreased size) vars1<hi558Tg/hi558Tg> ZDB-PUB-190214-3; (decreased size) vars1<lv101/lv101> ZDB-PUB-190214-3
- vcp: (size) WT + MO2-vcp ZDB-PUB-120503-23
- vcpip1: (decreased size) AB + MO1-vcpip1 ZDB-PUB-100105-30
- vdra: (decreased size) vdr<tft100/tft100> (AB) ZDB-PUB-110119-23
- vdrb: (decreased size) AB + MO2-vdrb ZDB-PUB-160818-14
- vgll4l: (anterior side collapsed) WT + MO2-vgll4l ZDB-PUB-130416-20; (anterior side collapsed) WT + MO1-vgll4l ZDB-PUB-130416-20
- vhl: (increased amount) vhl<hu2081/hu2081> ZDB-PUB-151021-9; (increased amount) vhl<hu2117/hu2117> ZDB-PUB-200508-9; (increased amount) vhl<hu2117/hu2117>; sh144Tg/sh144Tg ZDB-PUB-200508-9
- vps11: (melanocyte decreased pigmentation) vps11<w66/w66> ZDB-PUB-130708-44; (iridophore decreased amount) vps11<w66/w66> ZDB-PUB-130708-44; (melanocyte decreased pigmentation) AB + MO1-vps11 ZDB-PUB-110221-23; 1 more
- vps16: (melanocyte morphology) AB + CRISPR1-vps16 ZDB-PUB-210504-13
- vps28: (vasculature hemorrhagic) vps28<zf3789/zf3789> ZDB-PUB-220326-8
- vps39 (VPS39 subunit of HOPS complex): (decreased size) WT + MO1-vps39 ZDB-PUB-071219-18
- vps4a: (decreased size) vps4a<st201/st201> ZDB-PUB-241027-6
- vrk1: (decreased diameter) vrk1<zf4093/zf4093> (AB) ZDB-PUB-230712-36
- vrtn: (decreased length) vrtn<sdu1/sdu1> ZDB-PUB-170921-8; (decreased length) vrtn<sdu1> ZDB-PUB-170921-8; (decreased size) vrtn<sdu1/sdu1> ZDB-PUB-170921-8; 1 more
- vsx2: (decreased amount) WT + MO5-vsx2 + MO6-vsx2 ZDB-PUB-150513-12; (increased amount) AB + MO3-vsx2 ZDB-PUB-150415-1
- vwf (von Willebrand factor): (hemorrhagic) WT + MO1-vwf ZDB-PUB-101108-4
- wars1: (decreased size) NHGRI-1 + CRISPR1-wars1 + CRISPR2-wars1 + CRISPR3-wars1 + CRISPR4-wars1 ZDB-PUB-220712-12
- wdr1: (circular) wdr1<hi1532aTg/hi1532aTg> ZDB-PUB-040708-1; (decreased size) wdr1<hi1532aTg/hi1532aTg> ZDB-PUB-040708-1
- wdr11: (cartilage development disrupted) AB/TL + MO2-wdr11 ZDB-PUB-171222-2; (decreased amount) AB/TL + MO2-wdr11 ZDB-PUB-171222-2; (cartilage development disrupted) AB/TL + MO1-wdr11 ZDB-PUB-171222-2; 1 more
- wdr12: (decreased width) wdr12<hi3120Tg/hi3120Tg> ZDB-PUB-040708-1; (decreased size) wdr12<hi3120Tg/hi3120Tg> ZDB-PUB-040708-1
- wdr19 (WD repeat domain 19): (decreased size) WT + MO1-wdr19 ZDB-PUB-171110-3
- wdr33 (WD repeat domain 33): (decreased size) wdr33<hi2246Tg/hi2246Tg> ZDB-PUB-040708-1
- wdr36: (decreased size) wdr36<hi3630aTg/hi3630aTg> ZDB-PUB-080515-6; (decreased size) WT + MO2-wdr36 ZDB-PUB-080515-6; (decreased size) WT + MO1-wdr36 ZDB-PUB-080515-6; 1 more
- wdr37: (decreased size) WT + CRISPR1-wdr37 ZDB-PUB-190724-22
- wdr43: (lacks parts or has fewer parts of type pharyngeal arch cartilage) wdr43<tft001/tft001> ZDB-PUB-140410-25
- wdr46: (necrotic) wdr46<hi1451Tg/hi1451Tg> ZDB-PUB-040708-1; (decreased size) wdr46<hi1451Tg/hi1451Tg> ZDB-PUB-040708-1
- wdr55: (pointed) wdr55<hi2786bTg/hi2786bTg> ZDB-PUB-040708-1; (decreased width) wdr55<hi2786bTg/hi2786bTg> ZDB-PUB-040708-1
- wdr73: (morphology) WIK + MO1-wdr73 ZDB-PUB-150416-6
- wdr75: (decreased size) wdr75<hi2404Tg/hi2404Tg> ZDB-PUB-040708-1; (flat) wdr75<hi2404Tg/hi2404Tg> ZDB-PUB-040708-1
- wdr82 (WD repeat domain 82): (decreased size) wdr82<hi2914Tg/hi2914Tg> ZDB-PUB-040708-1; (decreased size) wdr82<hi2914Tg/hi2914Tg> ZDB-PUB-060616-39
- wfs1a: (decreased angle to trunk) wfs1a<sa10021/sa10021> (AB) ZDB-PUB-211019-4
- wfs1b: (decreased angle to trunk) wfs1b<sa16422/sa16422> (AB) ZDB-PUB-211019-4
- wls: (decreased size) WT + MO2-wls ZDB-PUB-100726-22; (decreased size) WT + MO1-wls ZDB-PUB-100726-22
- wnt16: (bone element decreased amount) wnt16<zf3561/zf3561> (AB) ZDB-PUB-210703-25
- wnt5b: (increased width) wnt5b<hi1780bTg/hi1780bTg> ZDB-PUB-020521-9; (decreased size) WT + MO2-wnt5b ZDB-PUB-070614-15; (increased width) wnt5b<ta98/ta98> ZDB-PUB-970210-12; 3 more
- wnt8a: (increased size) wnt8a<nub22/nub22> (AB) ZDB-PUB-171207-2; (increased size) wnt8a<nub20/nub20> (AB) ZDB-PUB-171207-2; (increased size) wnt8a<nub21/nub21> (AB) ZDB-PUB-171207-2; 4 more
- wnt9a: (hypoplastic) TU + MO1-wnt9a ZDB-PUB-101201-5
- wnt9b: (anterior region flattened) AB + MO2-wnt9b ZDB-PUB-151112-9
- wtap: (decreased size) WT + MO1-wtap ZDB-PUB-140317-11
- wwc1: (malformed) WT + MO1-wwc1 ZDB-PUB-151109-1
- xpnpep3: (decreased size) WT + MO1-xpnpep3 ZDB-PUB-100302-5
- xpo1a (exportin 1 (CRM1 homolog, yeast) a): (decreased size) AB + MO1-xpo1a + MO4-tp53 ZDB-PUB-161007-22; (morphology) AB + MO1-xpo1a ZDB-PUB-161007-22; (morphology) AB + MO1-xpo1a + MO4-tp53 ZDB-PUB-161007-22
- xpr1b: (neutrophil increased amount) xpr1b<st87/st87>; nz117Tg ZDB-PUB-140917-11; (macrophage morphology) xpr1b<st87/st87>; nz117Tg ZDB-PUB-140917-11
- yap1: (apoptotic process increased process quality) WT + MO2-yap1 ZDB-PUB-130405-1; (decreased size) AB + MO2-yap1 ZDB-PUB-090429-7
- yju2: (decreased size) yju2<zd1000/zd1000> (AB) ZDB-PUB-120907-18
- yob: (xanthophore granular) yob<ty44d/ty44d> ZDB-PUB-970210-33; (morphology) yob<ty44d/ty44d> ZDB-PUB-970210-33; (xanthophore granular) yob<tc251/tc251> ZDB-PUB-970210-33; 4 more
- yoc: (xanthophore brown) yoc<tm86/tm86> ZDB-PUB-970210-33
- yug: (decreased size) yug<tc1/tc1> ZDB-PUB-970210-19
- ywhag1: (hypoplastic) WT + MO1-ywhag1 ZDB-PUB-100211-32; (hypoplastic) WT + MO1-ywhag1 + MO2-ywhag1 ZDB-PUB-100211-32; (hypoplastic) WT + MO2-ywhag1 ZDB-PUB-100211-32
- zbtb11: (increased amount) zbtb11<gl11/gl11> ZDB-PUB-170407-2
- zbtb24: (morphology) zbtb24<mk22/mk22> ZDB-PUB-181130-8; (morphology) zbtb24<mk19/mk19> ZDB-PUB-181130-8
- zbtb42: (decreased size) WT + MO1-zbtb42 ZDB-PUB-140728-23
- zbtb7b: (increased size) AB/TU + MO1-zbtb7b ZDB-PUB-210519-7
- zc4h2: (decreased size) zc4h2<hi2729bTg/hi2729bTg> ZDB-PUB-040708-1
- zcchc7 (zinc finger, CCHC domain containing 7): (decreased size) zcchc7<hi994Tg/hi994Tg> ZDB-PUB-040708-1
- zdhhc13: (increased size) AB + MO1-zdhhc13 ZDB-PUB-140513-202; (increased size) AB + MO2-zdhhc13 ZDB-PUB-140513-202
- zdhhc16a: (decreased size) AB + MO1-zdhhc16a ZDB-PUB-151216-3
- zfhx4: (decreased size) AB/TL + CRISPR1-zfhx4 + CRISPR2-zfhx4 + CRISPR3-zfhx4 + CRISPR4-zfhx4 + CRISPR5-zfhx4 ZDB-PUB-241220-1; (decreased size) AB/TL + MO1-zfhx4 ZDB-PUB-241220-1
- zfyve26: (decreased size) AB + MO2-zfyve26 ZDB-PUB-120718-41; (decreased size) AB + MO1-zfyve26 ZDB-PUB-120718-41
- zfyve27: (morphology) AB + MO1-zfyve27 ZDB-PUB-120514-4
- zgc:162025 (zgc:162025): (decreased size) WT + MO1-zgc:162025 ZDB-PUB-140827-5; (decreased size) WT + MO2-zgc:162025 ZDB-PUB-140827-5
- zgc:92360 (zgc:92360): (anterior side collapsed) WT + MO1-zgc:92360 ZDB-PUB-130416-20
- zhi: (decreased length) zhi<m315/m315> (AB) ZDB-PUB-970210-31
- zic2a: (has fewer parts of type xanthoblast) WT + MO3-zic2a ZDB-PUB-130610-54
- zic3: (increased distance post-vent region) AB + MO1-zic3 ZDB-PUB-120202-3
- zmat2: (decreased size) zmat2<hi526bTg/hi526bTg> ZDB-PUB-040708-1
- zmiz2: (cell death increased occurrence) WT + MO1-zmiz2 ZDB-PUB-150429-15
- znf271 (zinc finger protein 271): (decreased amount) AB + MO1-znf271 ZDB-PUB-190804-2; (absent) AB + MO1-znf271 ZDB-PUB-190804-2
- znf385c: (decreased size) WT + MO1-znf385c ZDB-PUB-150201-4; (chondrocyte decreased amount) ba2Tg + MO1-znf385c ZDB-PUB-150201-4; (chondrocyte maturity) ba2Tg + MO1-znf385c ZDB-PUB-150201-4
- znf526: (malformed) AB + CRISPR1-znf526 + CRISPR2-znf526 ZDB-PUB-210106-29
- znhit3: (decreased size) WT + MO1-znhit3 ZDB-PUB-170324-1; (decreased size) WT + CRISPR1-znhit3 ZDB-PUB-170324-1
- zuw: (decreased size) zuw<rk15/rk15> ZDB-PUB-090422-9
